Regulator (lncRNA or gene): PCAT19 (prostate cancer associated transcript 19)
Species: Homo sapiens
Database: LncTarD

Positively regulated targets (2):
- PDK4 (pyruvate dehydrogenase kinase 4): Laryngeal carcinoma, ceRNA(miR-182), cell proliferation(+); PMID 30868666
- KDM3A (lysine demethylase 3A): Neuropathic pain, ceRNA(miR-182-5p), cancer progression(+); PMID 34518490
